# cytoskeleton

Organism: Homo sapiens
Source: Harmonizome dataset COMPARTMENTS Text-mining Protein Localization Evidence Scores
Set type: cellular component
Association: protein-cellular component associations from automated text-mining of biomedical literature
Measurement: association by text-mining

Any of the various filamentous elements that form the internal framework of cells, and typically remain after treatment of the cells with mild detergent to remove membrane constituents and soluble components of the cytoplasm. The term embraces intermediate filaments, microfilaments, microtubules, the microtrabecular lattice, and other structures characterized by a polymeric filamentous nature and long-range order within the cell. The various elements of the cytoskeleton not only serve in the maintenance of cellular shape but also have roles in other cellular functions, including cellular movement, cell division, endocytosis, and movement of organelles. (Gene Ontology, GO_0005856)

Genes (3292):
TPM1, GFAP, ENO2, CD34, CDH1, FN1, CDC42, VCL, MAP2, MAPT, NES, TUBA1A, CALM2, CALM1, CALM3, RAC1, RAC3, SYP, DNAH8, MYLK, DES, AKT1, CALD1, TNNT2, DNM2,
GSN, EZR, SRC, MYH6, MAP4, CD68, MSN, KRT7, PXN, NEFH, KRT8, EPB41, DCTN1, TP53, RDX, MBP, ANK1, PFN1, DMD, CDH2, MYOG, AURKB, ACTG1, NEFM, F8,
PFN2, TTN, NGF, PFN4, MB, TJP1, MYO5A, FMN1, MYOD1, TNNI3, KRT14, KRT5, CD44, ACTB, CTTN, PLK1, B3GAT1, KRT18, MAP1B, HBA1, HBA2, IVL, CALB2, RBFOX3, WAS,
SEPTIN5, NCAM1, KRT20, CASR, TH, VASP, KIF11, FGF2, TGFB1, FSCN1, FLG, SPTB, CDK1, ALB, MYL12A, DNAH9, CNTLN, DCX, VIM, BUB1B, PCNA, INS, CALCA, THY1, DSP,
FLNA, CASP3, NUMA1, CHGA, ALPP, ALPG, BDNF, ALPL, MLANA, CDK5, DYNC1H1, MYH9, PCNT, GLUL, EGFR, GJA1, DNAH5, KRT19, CLIP1, CRYAB, S100B, CDH5, PTPA, PLEK, MYO6,
KRT1, JUN, PPP1R12A, DNAH14, DNAH12, PAK1, HRAS, ICAM1, OCLN, CALB1, MMP2, INCENP, KRT86, PTPRC, MGAM, MYH7, TNF, AIF1, RAC2, PAFAH1B1, NEFL, NEB, PVALB, IQGAP1, KRT81,
SLC25A16, ACTN4, LYZ, ESR1, DYNLL1, ERBB2, KRT10, KITLG, CCNB1, MYH11, DAG1, JUP, FSCN2, CSN1S1, FSCN3, MYBPC3, TAGLN, MMP9, ILK, BIRC5, MYF5, VWF, AFP, EDA, BAG2,
S100A4, CTNNB1, BUB1, INA, HSPA4, GRIN2B, PLS1, PROM1, WT1, PGR, SRF, MYO1A, LIMK1, CENPE, CAST, LORICRIN, TAC1, PKN1, DCTN2, NF2, ROCK1, SOD2, MARCKS, MYL2, UTRN,
ZEB1, GAP43, ACTA1, VEGFA, STMN1, ITGAM, TNC, HDAC6, MYBPC1, NPHS1, NGFR, CHAT, ZYX, IGF1, SYN1, CDC20, MCF2, KRT16, FOS, KRT17, NEXN, COA8, CDKN2A, IL1B, ACHE,
TPX2, FYN, PLK4, GRIA1, SEBOX, PDGFRA, ANLN, CD99, MYO1C, MYO1E, CCND1, AQP4, BAG1, GDNF, TF, DBN1, RAP2B, PTH, MYLK3, SAR1A, VAV1, TMOD4, GAPDH, ANXA2, FUT4,
ARF3, RAB1B, MYH2, SST, ARHGAP35, KIT, NTF3, ARHGAP1, CFL1, HSP90AA1, NEK2, MYO7A, CD4, RHOB, AURKA, YWHAQ, TG, FGF1, KIF23, GAN, SOX2, MYBPC2, GRIN2A, STAT3, NPPA,
NHERF1, EWSR1, SPAST, ROCK1P1, MTOR, S100A9, ROCK2, SPTAN1, KRT6A, RHO, CRK, GATA4, GSTA1, GSTA3, SMTN, SEPTIN7, GSTA4, CDK2, GSTA2, OLIG2, MIB1, IL6, TUBB, CXCL12, LMNA,
CKAP5, KRT9, ARHGDIA, GSK3B, MYH1, SYNPO, POMC, PTPN11, FLNC, AFDN, DYNLT1, SYNM, SLC1A2, TNS1, BUB3, PTEN, ACP3, CDCA8, NKX2-1, PTGER4, MYO1B, TMSB4X, SMAD2, KRT4, SPTA1,
SPP1, DLG1, CAPN2, PAX7, MAPK8, CAV1, MYO10, KRT13, SFTPB, KIF4A, BRCA1, TIAM1, VCAM1, CNTF, NOS3, APC, SHANK3, NOTCH1, DNTT, ACTA2, KIF1A, MAG, STMN2, CTNND1, KIF2C,
ARF6, KRT2, KIF5B, PTPN12, KLK3, PLK2, GALC, ACTN1, TGM1, ACTR2, GRB2, CAMK2G, PARP1, SLC4A1, PARD6A, SLC1A3, PTPN3, NANOG, MYL3, NDC80, ITGA2B, CCN2, SHH, MAPK14, HSPB1,
ITGB1, ASPM, AR, ITGB4, CDC14A, TTL, H3-7, H3-3B, H3-3A, ESPL1, BAIAP2, NRAS, KRAS, ACTN2, MET, DIAPH3, HOMER1, WASL, MAPRE1, ACTC1, TACC3, ZEB2, PTPRD, MARK2, CAT,
ALK, ITGB3, NPS, MYOCD, NPHS2, PAX6, CLDN7, NDEL1, MYOM2, TPM2, PFKM, MYF6, KRT6B, CNP, SEPTIN9, RLBP1, TPM3, ANXA1, SYK, PAX2, PALLD, ZW10, MYOT, NDUFB11, MYH10,
PYGL, BAX, GPHN, PDGFB, CCL2, DLG3, PYGB, PYGM, DSTN, ZHX2, NPY, RASSF1, NIN, MACF1, DNASE1, ACTG2, DPYSL2, BSN, CLDN1, APP, DECR1, FTH1, PSD, CDK4, CD2AP,
GLB1, ANXA5, TMOD1, TWIST1, GUK1, CD79A, S100A6, STARD13, ANK3, MYL1, FTL, PKM, POTEF, LIMK2, NF1, SSH1, ROM1, BCAR1, ARHGAP18, NRCAM, CDKN1A, ACT, GRP, MYL6, ITGB2,
MAP6, MAPK3, ITGB8, POTEI, CA2, KRT15, TPPP, CARS1, TSPO, KRTAP11-1, PLAU, PAX3, TLN1, SPARC, KIF3A, CHFR, PTGS2, TJP2, KLHL2, DLG4, KIF2A, TFRC, MKI67, CA4, KNG1,
CD24, SMAD3, PPP1R14A, FGF7, HTT, RACGAP1, BICD1, CETN2, SYNE1, FLNB, ITGB7, ITGB6, APOE, CPAP, TCHH, ENO1, DST, PTK2, DAAM1, CFL2, NECTIN1, SERPINE2, CNN1, ARHGEF7, PDPN,
ISL1, CBL, TRPV1, RND3, MSTN, GAD2, BGLAP, CLASP2, SDC4, BMP2, MOG, ECT2, PKLR, IL1A, DMTN, CENPF, CDC25C, TIMP1, GPX1, BMP4, MCAM, GAST, ESPN, PTTG1, MBTPS1,
ARPC3, MUC1, CDK5RAP2, EDN1, PPP1R9B, CSK, GPX5, NEDD1, NUMB, GYPE, SHANK2, GPX4, SRRM1, MDM2, SEMA3A, PRKN, HSPA8, FBXO32, ANK2, PROS1, CD86, ACE, MLC1, KIF15, PLCG1,
DCLK1, ELAVL3, AURKC, ASCL1, KIFC1, EPS8, LCK, PAK4, SEPTIN6, VIP, F2R, CXCL8, DOCK1, KDR, KCNJ10, AMPH, SLC2A1, DLGAP5, CEP152, ADD2, MAP1S, ABCG2, TAP1, TPI1, ADD1,
FMN2, TRIP10, ADCY2, CEP135, CS, IGHV1-2, FGFR1, PPL, SCIN, VAV2, PTCH1, FHOD1, PTK2B, MYH3, SNORA29, EEF1A1, MMP14, GCG, SOX9, NUF2, EPHA4, CSRP3, MC1R, FABP7, LCE3C,
PROS2P, TFE3, MAP1A, LGALS1, MMP1, SHANK1, S100P, CTSD, CHEK1, PPP2CA, WDR1, PRNP, NPM1, SFTPC, CLEC2A, STAU1, FLT1, TUB, SELL, BCL2L11, DYNC2H1, DISC1, EVL, ATP11A, TGFB2,
INSR, NEUROD1, PHF1, RTKN, LCE3B, EPHB3, PDGFRB, KIF20A, KRT3, HIF1A, SNAI1, LDB3, MSH6, SAG, HSPD1, MCPH1, EEF1A1P6, RASA1, LMNB1, CREB1, EPB41L2, WASHC1, RELN, SPTBN1, NCK2,
BLOC1S2, ITGA2, RAB8A, SOX10, MYO9B, ODC1, CCK, WASH7P, MAP7, PSTPIP1, UNC45B, WASH6P, PPP1CA, SGO1, PTHLH, NPSR1, EVPL, L1CAM, ITGA5, LYN, VAV3, NME2, CEP192, RPS6KB1, PLG,
CALR, CEP290, MARCHF7, NUDC, RCVRN, SEPTIN4, GJB6, PKP1, PPP1CB, PIP, LGALS3, ITGAL, RICTOR, TIMP2, KIF17, SEPTIN11, ABCB1, NR3C1, LATS1, HCK, MYOC, HAVCR1, SDF4, SEPTIN2, CENPC,
KTN1, TUBB2A, TNNT1, MYO5B, BCL2L1, CLASP1, JAK2, MYO15A, HGF, DNAI1, MYL9, PPY, KRT31, STIL, EPB41L1, TUBA1C, TUBG1, GRM5, EGR1, ATM, DIAPH1, KNL1, GRM1, CD9, FUS,
NEBL, DYRK1A, HMMR, PRC1, ARHGEF2, RAB27A, ITGA4, BCR, BCHE, RET, CASP8, ARHGEF1, BCL2, AMACR, GLI1, HLA-C, PLA2G1B, DSG1, EMD, HGFAC, MEF2C, MYO1D, MYH4, MAPK1, RALA,
FOXO4, CDX2, ADNP, ANO1, SNAI2, LRPAP1, C5AR1, BMP7, PLEC, ACAN, PPP1CC, SDC1, DIAPH2, PGK1, VPS72, FMNL1, NHERF2, SIRT2, FGFR2, AQP1, CNTROB, DLGAP1, PHB1, RTN4, AVP,
CLDN5, THBD, PPP4C, ARPC2, CSF2, WNT5A, NCK1, CORO1A, CARMIL1, CD163, STK11, NPPB, MYH8, KIF3B, CDH11, CGN, NEK6, SVIL, DSG3, GC, HNF4A, FABP3, CCDC88A, CAV3, PTMS,
HOXC13, SGCA, SDC2, TBX1, OGT, TUBB2B, OFD1, LTF, KIF18A, PSEN1, REN, ANKK1, ODF2, MUC5B, SCGB1A1, SUN1, KIF5A, SELE, MAPKAPK2, INHA, CDC25B, PLS3, THBS1, VCAN, TUBA4A,
DBH, ESAM, PCM1, LCP2, KIFC3, EPCAM, RB1, KLF4, BFSP2, MBTPS2, PTN, NRG1, PLK3, SERPINA4, ZWILCH, CD47, DAPK3, LIMA1, TYRO3, SCEL, MMP3, MYO3A, SELP, RAN, TMOD3,
SFTPA1, TJP3, TPM4, TGM2, ARL2, ALYREF, GOT2, KRT12, CTSB, PPARG, MARK4, PRDX2, SEPTIN8, FYB1, TTR, GAS2, BBS4, PI3, NEK9, RAPH1, SPRR1B, RAB11A, NTF4, CASK, MYEF2,
PGM1, PAX8, HMOX1, ARF1, IL2, TYR, CTSK, STK38, MYOM1, MRAP, MAPRE3, DOCK5, DBNL, FERMT1, JAG1, SELPLG, PPP2CB, SPAG5, CEP55, DLC1, HSPB6, MAPK9, PKD1, RND1, DCN,
ELANE, IQGAP2, GRIP1, EEA1, S100A8, NME3, GIT1, GAD1, MLPH, NFASC, MPO, S100A1, ATF3, CAPZA1, RUNX2, AQP2, HIP1R, VDR, PPP3CA, POU4F1, GRIA4, STMN4, CEP164, S100A10, CRP,
INF2, XPO1, MYO1F, CXCR4, PPP6C, ICAM2, LEP, NME4, CRKL, G6PD, HDAC9, GRIA2, IGF2, CKAP4, TRPC1, MYBPH, MPZ, SMAD4, NUSAP1, HLA-B, PPP3CC, SWAP70, MPEG1, CD5, ID1,
LSP1, KIF5C, UBC, BICD2, CKAP2, TGFBR2, NEDD9, MAP2K1, DSG2, KIF1B, MUC6, LCN2, SFN, EPS15, PRDX6, WASF3, TRPC6, CFTR, GOLPH3, MRTFA, MNX1, PPP5C, TACC1, EPHA2, MFGE8,
TBCB, CORO1C, PTPRN2, FASLG, SH3PXD2A, PPP3CB, RPS27A, TLR4, NINL, MAD2L1, SPTBN4, UBB, MYRF, ADD3, ITGA6, TXN, MIS12, ACTR3, TMSB10, SS18, CDKN1B, TLN2, GYPC, MARCKSL1, CCL3,
NSF, CHRNA4, LRRK2, PMP22, MYO18A, SLC17A7, MARK1, ATP2A2, RNASEH2A, CETN1, WDR62, CSF1, NDE1, SPC24, IFT88, CENPA, CADM1, AK1, MTM1, NOG, MMP7, NEK7, NCKAP1, PPEF1, CETN3,
FGF10, SMARCB1, RPGR, RHOQ, MYL12B, MYO5C, UBE2H, PDIA3, NTS, CSNK2A1, ARHGDIB, GABARAP, ARC, PRKD1, ATR, HSD3B1, TUBGCP4, PRDX1, ITSN1, TACC2, TGFB3, LAMP1, TUBA1B, IRS1, EFNA1,
CTNNA1, TUBD1, PRKD3, TUBGCP2, CELSR3, TLK1, AKAP9, LATS2, SPAG6, S100A11, PKD2, CRYAA, CA9, KIFAP3, TPH1, MPG, DNM1, ICAM3, PSMC6, MUC2, STOM, SYNE3, SUCLG2, ABL1, PIK3C2A,
SLC3A2, CEP63, CCNB2, AHNAK, KRT85, FOXJ1, CENPS, CCR7, MAEA, CD63, EGR3, PIK3CA, CR1, ARPC5, SPTBN2, BRCA2, MEF2A, PKP2, SKA1, VILL, PARVA, EIF2AK3, RAP1A, P4HB, ANXA3,
EPHB2, CNR1, CDH23, NFATC1, CAMK2A, MYL11, WIPF3, TNKS, ARHGAP24, TGM3, LRRC7, RAPSN, SEPTIN3, IGF1R, SERPINE1, SHROOM3, ANXA6, FKBP4, TBCE, RHOD, SEPTIN1, BBS2, OBSCN, PRPH2, RAP1B,
DPP4, CTBP2, ELP1, LAMB2, MAP4K5, GSR, BAG3, CCL19, PRL, PDYN, HAND2, STK4, RND2, SGCD, COBL, CTSS, AKR1B1, TSC2, HOMER2, ALDOA, PLN, TBCA, SGCG, VSX2, STK25,
PTPN13, PRKAR2B, GAL, SCARB1, WEE1, CABP1, KATNA1, AXIN1, USH1C, WIPF1, DYNC1LI1, UBE2K, FLII, CSH2, RACK1, TWIST2, CDC27, CASP9, CAPN1, CSF1R, PDCL3, DOCK2, MYCN, EEF2, NFAT5,
PLAT, BMF, CCR5, DYNC1I2, TNFRSF1A, CD36, FLOT1, MAGI2, WHAMM, AGER, SERPINH1, SCARB2, CSH1, MYH13, ALDOC, EDNRA, DNAJB6, CXCR2, NCAN, H2AX, KRT72, CCR2, KRT35, HSF4, COTL1,
PEBP1, RAP1GAP, PRP4K, MAST4, BMI1, CLDN11, CLDN4, STIM1, EFHD2, RANBP1, B2M, BRWD1, IDH2, AJUBA, BGN, IFT54, GNAQ, YWHAE, GNRH1, VCP, STMN3, SNCG, PRF1, CKM, UPK3A,
TNS2, CCIN, PPIA, TAT, CD81, CAPZB, DVL1, MYO18B, MYC, CYLD, LOX, TOP1, SYNPO2, TP63, TBCD, CORO1B, CCP110, CEP57, CRYGS, GJB1, NECTIN2, AKAP12, LAMA2, PLP1, TUBE1,
NTN1, ARHGEF6, CXCL10, CENPH, SNAP23, PLIN2, DSC3, F2, MITF, NT5E, TBX5, ABCA3, FOSL1, WNT3A, WNT11, GNA11, MAPRE2, FEZ1, PDXK, CRX, NLGN1, LMNB2, CTSL, FMNL2, FZR1,
HSPA1A, JMY, ANXA4, ERBB4, FPR1, DYSF, BSG, GNA15, SPC25, CLU, AKAP1, CAPNS1, ADM, ABL2, CSN2, GUCY2C, PDLIM1, GSTP1, GPR162, TAGLN2, LPO, KANK1, CARD17P, LEF1, TRIP11,
VEGFC, LUM, PTPN1, SEPTIN12, AHSG, RHOU, RASD1, CCT5, CIB1, CNN3, LMAN1, CXCL9, NPR1, DNAI2, KRT32, GDF15, DYNLL2, PROX1, MICALL2, FGR, SKP1, FLOT2, SCN10A, IDH1, TESK1,
NUCLEOLIN, FHL2, AQP5, MKS1, RAB40AL, BASP1, DPYSL3, FLI1, IBSP, HK1, SFI1, CAMK2B, HOOK1, CASP6, GPI, ARHGAP31, ZWINT, ACKR1, DNAH11, NME1-NME2, F11R, CCR1, KRT33A, CHKA, DSC2,
ARHGEF18, HAP1, ARL3, SIRPA, CA3, NEK1, ITGAV, LALBA, RBP3, HNRNPA2B1, BECN1, CAPG, DAP, GRIA3, PPP1R7, TAOK1, LASP1, PTS, PTPRZ1, ARHGEF12, DMPK, EPHA1, BAIAP2L1, BTK, DRC4,
LRP2, CST3, MSLN, SERPINB6, COX5A, APBB1IP, KIF14, AGT, ID2, FXYD5, HBEGF, RAB13, RAB6A, KRT83, MMP13, LDHB, KIF22, NOCT, GNAT3, EFNA2, PICK1, RAPGEF1, PAK2, NGEF, SI,
MYLK2, PLD2, IFNA1, IL10, SH3PXD2B, SERPINA1, MMD, KRT34, TTBK2, APOLD1, SLC6A4, PHYH, CEP170, GRIN2C, DKK1, ITPR3, COL17A1, RIPK4, TPT1, CLDN3, ADCYAP1, EPB42, MAST2, CRIPT, GJC1,
MAPK11, DAPK1, CEP120, GLI2, TXNL1, ITPKA, SEPTIN10, TERT, KRT71, CENPT, TNFSF11, COL1A1, CAPN3, ITPR1, ADRB2, SPRY1, WNT1, ARHGEF17, TRIOBP, CEACAM6, FNBP1, EML1, PARD3, MYL6B, RANBP2,
NIM1K, GRIK4, RAPGEF3, PGF, NFKBIA, KIF13B, ANXA7, SMAD7, RAD21, KIF1C, WIPF2, CD38, CAMSAP3, HSPA9, KRT77, FOXN1, SLC17A6, SLK, TAGLN3, CXCL13, NPHP1, SKA3, DCAF6, S100A2, NKX2-5,
TMOD2, HNRNPC, MAD2L1P1, CDC25A, ERC1, BBOX1, SDCBP, DNM1L, ENO3, CYTH1, RRAS, KRT75, FERMT2, F3, SORBS1, PRX, KERA, CEP70, FMR1, VIL1, CCL21, SMO, ABI1, PMEL, BCAN,
FBXW7, ERBB3, CEACAM1, MYH7B, AXL, TNNT3, CUL3, CEP250, SGO2, FBLL1, UBE2S, AGAP2, LAYN, TRIP6, THPO, LDLR, NMS, GPR176, NCKIPSD, AHR, KLC3, PDLIM4, AKAP13, IFT20, PKD1P6,
YWHAB, MECOM, CTNND2, MIR145, PAK3, HNRNPDL, SPIN1, MYH14, HCLS1, ITK, PLXNB1, S1PR1, MX1, GADD45A, RTN4R, VHL, CNTN2, TRIM63, GTSE1, UNC45A, AKT2, PLEKHG6, SPRR3, TUBB1, CSPP1,
PPFIA1, GRK1, KLF10, TRPC4, GPSM2, PDGFD, RAB10, CNTNAP1, JUND, ANGPT1, NEK8, SDCCAG8, PTPRO, TIMP3, CDIPT, SQSTM1, CAMP, HRNR, KIZ, STIP1, ATE1, EPB41L3, CD80, CLMP, MARK3,
TRPM7, GJB2, TGFBI, CAV2, PRKAR1A, FOXM1, EPHA3, DOCK8, CLIC5, PALS1, TCF4, SEPTIN14, P2RX3, SPAG9, VANGL2, DSG4, PNMT, AMOT, CDK6, INVS, LAP3, MPL, CD19, CNN2, MECP2,
LDHA, LBR, CD59, FTSJ1, CAP1, MSMB, ALMS1, HNRNPK, LPP, FKTN, EPHB4, HMGB1, KIF3C, CASP2, FABP9, RAB35, FKBP1A, KALRN, ANPEP, CD55, TUBA8, MIF, NPHP4, HMGA2, SSX1,
DYNC2LI1, PADI2, STX2, KRIT1, ANTXR1, EXOC7, NOTCH2NLA, GDA, SLC18A3, ARL13B, ASAP1, ENAH, TGOLN2, ACTR1A, CAMSAP1, PPP1R1B, CD40, HAUS6, CEP97, NOTCH2, GIPC1, PDLIM3, EHD2, NDRG1, C3,
STX1A, STAT1, DLGAP2, NRP1, TNFRSF11B, PHACTR1, ARPC1A, CD151, KATNB1, PDE5A, KIFC2, ABCC3, EIF4EBP1, COL18A1, TGFBR1, CTRL, NOS2, PGAM1, ITGA3, CAP2, TXNDC9, CBS, CPEB1, VPS4A, PARVB,
TP53INP1, ALDOB, PLA2G7, SOS1, KIF21A, PIN1, P2RY2, AREG, CA1, LMO7, KLK7, CCNA2, AMELX, RASSF5, SSNA1, AK2, AFM, RAB1A, KLRK1, APOD, CABIN1, CNTN1, DYNC1LI2, STX4, DLL1,
BCAS2, SCN5A, NKX2-2, AATF, SPRR2A, MTUS1, ATL1, CORT, PCDH11Y, GJA5, KRT74, KIF2B, ARHGAP5, PIP5K1C, NOS1, CNOT2, CYFIP2, IFT52, HES5, ACKR5, MAP4K2, ELMO1, PRTN3, IQSEC2, PACSIN1,
CENPB, HLA-A, GUSB, ESR2, DNAJB1, SYBU, EFS, JAG2, RANGAP1, TSN, CSRP2, PLEKHA2, BHLHE23, CDC16, MDK, TUBG2, TTLL1, PCDH11X, YIPF1, VEZT, TWF2, GJD2, OCRL, HLA-E, FMNL3,
FBL, NRGN, POU5F1, FLT4, INPPL1, AANAT, PCSK9, IGFBP5, PGM5, WWC1, PPM1M, GRIN2D, NR3C2, RBSN, ASPSCR1, MIP, OPHN1, RNASE1, FGFR1OP2, MAP3K12, PPFIA3, RALGDS, PLEK2, PVR, HSPB2,
IL4, YBX1, TRIM32, P2RX7, F2RL1, LCP1, OPRM1, CAPZA2, PACRG, APOA1, HAS2, SNAP25, LAT, SDSL, TRPV4, CLTC, POU4F2, NDRG2, ERVW-1, MKKS, PIGR, JAKMIP1, CCND3, MYO3B, S100A3,
RAB3D, HYDIN, GIT2, EFHC1, TTLL7, P2RX2, DVL2, SUMO1, PF4, KLC2, PLCD1, EFNB2, FTCD, ASMT, SIX1, FGFR4, NUAK1, ZFPM1, GRM2, SHROOM2, COL1A2, LIM2, GRIK1, INPP5A, CSNK1D,
DYNC1I1, SNTB2, RPGRIP1L, RPS6, MSI1, KCNA4, ARHGEF28, SPART, DCD, RASSF7, MERTK, HPR, SDCBP2, DAB2, RNF19A, DRP2, GZMB, ABCB11, AMBN, KIF16B, SFTPA2, FGF8, KCNIP4, FCGR1A, PYCR1,
MIR21, ATXN3, KIF7, BIN1, CTNS, ETV6, KIF9, ERMN, PITX2, CTNNA3, FOXO1, STK26, ITGA7, KPTN, TBCC, PATJ, TUBB6, KIF27, ATN1, EFNB1, MSX2, NOTCH3, IFNG, PLAAT4, PSG9,
WHRN, ALCAM, BNIP2, MYPN, HP, ARRB2, MYO19, TRH, CLIC1, MEF2D, RARA, CIB3, TULP1, DAND5, AXIN2, B4GALT6, RSPH4A, OSCAR, AMELY, DIABLO, SCN8A, GRN, ZNF135, TGM5, CX3CL1,
MYOZ1, PPP1R18, FZD3, MICAL1, ANKRD1, PENK, CXCR1, FCGR2A, IARS1, YES1, SPDL1, LPAR2, CASQ2, TTK, HIP1, SACS, NOTCH4, XIAP, TNFSF10, NOX1, ODF1, FASN, UNC13A, GATA6, KIDINS220,
ARHGAP32, NEUROG1, HSPB8, NAV2, FIGN, EDNRB, STK3, ADGRB1, PFN3, SSX2IP, SDC3, TNFRSF14, CCN1, ID3, CDC42BPB, TUBGCP3, MEFV, CD33, NELFCD, CHRM3, EXOC3, APCS, TNFRSF1B, SORBS2, SKA2,
HMGCR, PAK6, IQGAP3, CASQ1, CD69, DNM3, NME1, CLIC4, CENPV, SOX1, KRT39, LGALS4, GRB7, MME, NEUROG2, CRH, HOMER3, PTPN22, MAP2K3, FOLH1, ARRB1, CACNA1F, RPTN, RPE65, MPDZ,
GPRC6A, SRMS, RHOT1, MPRIP, FGF5, ANG, PDE4DIP, CD58, CDH6, TARDBP, GSTM2, EHD1, PRCC, YWHAG, FHL1, KRTAP8-1, ABCC2, CEP131, ZNF365, S1PR2, GBP1, FERMT3, NID1, IDO1, HTR1A,
IFT172, CD248, FZD7, LAMP2, NRN1, ART1, PHF20, IGF2R, TRIM54, HSP90B1, TACR1, MDH2, AGTR1, GGT1, ADGRV1, DSPP, RAE1, GDI2, EML4, NUBP2, PLXNA1, CXCL1, IFT46, KCNA5, KRT33B,
AMH, NOX4, TEKT2, CNTN6, TIAM2, KAZN, MAOB, SYN2, MVP, FRMD7, SPRR1A, VAMP3, CCL4, DIDO1, SFRP1, TNS3, CDK11A, SPIRE2, TNNI1, RPTOR, ELAVL1, PNMA2, CCL13, CALCR, PDE4A,
CDC42EP5, CDSN, TMEM67, RGPD3, LZTS1, ABLIM3, TES, LARP6, BARD1, SOCS3, SLC16A7, ELAVL4, METTL13, FOSB, TIE1, CEP43, FBLN2, RHOF, PDZK1, THBS4, DOCK9, SMURF1, TLE1, ATP12A, ENAM,
MAP3K11, PISD, FAM161A, PCDH15, MYO9A, NCKAP1L, DNALI1, ATP4A, NFIX, MDH1, TSC1, RILP, MTSS1, CUL1, PLEKHB1, FOXC2, CYTH2, RGCC, ATG5, WNT8A, KLHL1, FGD1, MOB1A, IGFBP1, ORAI1,
CRMP1, MYH15, MMP10, RYR1, CX3CR1, OLIG1, SLC1A6, EIF4E, ELN, GMFB, TRPC3, GZMM, DPT, MAPK13, SH3GL1, ARHGEF25, GOT1, SH3GL2, ANGPT2, APC2, MKLN1, CDKN3, PFDN4, GPANK1, HNF1B,
GAS2L3, STX3, CKB, CCND2, PDSS1, CRNN, GLI3, C2CD3, MOB2, MAP3K10, BCS1L, CSN3, AK6, SNCB, MCM8, SSPN, MT3, USP9X, H4C3, H4C2, H4C1, H4C6, H4C5, H4C4, H4C12,
H4C11, H4C9, H4C8, H4C15, H4C14, H4C13, H4C16, PGAM2, RILPL2, TUBB4B, MZT1, TICAM2, MLH1, DNAJC5, HCN2, CYFIP1, MUC4, INPP5D, MRC1, TPBG, TYROBP, HAUS8, NME8, SLPI, RBP1,
STRN, MINK1, RASSF10, OSM, MPP3, IL1RN, SERPINB3, TKT, PANX1, NR1I2, HSPG2, KIF26B, DOCK3, RAD51, P2RX1, PLEKHA7, AMPD1, SNPH, FKRP, RALB, GRID2IP, MORN1, PITX1, FBN2, PTPRB,
PRDX5, CXCL5, NRL, PCLAF, ENPP2, TNKS2, RHAG, TRAF3, VLDLR, MEI1, SYT1, IFNB1, RANBP10, ARHGEF9, ITPKB, LYVE1, FSHR, RIMS1, DCTN4, GLG1, RAVER1, ASPN, PABPC1, UMOD, SEMA3F,
KCNA1, SNTA1, CLIP3, MUSK, ADRB1, MID2, PBX1, CRIP2, CTBP1, JAK1, TTBK1, RPSA, DNAAF11, HSF1, KIRREL1, DICER1, SCN3A, LPAR5, UCHL1, NCALD, OXTR, PDLIM5, DCC, RELA, MYO1H,
GPC3, DAPP1, CD40LG, LPAR3, RAB27B, PARG, ALLC, DOCK6, RAB3A, CDH13, ITPA, CFH, LPL, MAP9, CGNL1, LIFR, MAPKAPK5, KL, IL2RA, H2AC18, H2AC19, H2AC20, IGBP1, TRIM2, PLD1,
KIF18B, BMP6, SPAG4, CYP1A1, FOXP3, DYNLT3, GOLGA3, DCT, NRP2, RCC1, GDF6, LGR5, EFNA5, COL7A1, RHOBTB2, CALU, AZGP1, SPIRE1, ARHGAP17, DOCK7, HSP90AB1, RNGTT, NCR3, TTLL6, CXCR3,
ETV4, GDI1, KRT25, PPP1R16A, PLA2G4A, OSBP, NEUROG3, GMFG, KCNN3, KIF12, RMND5A, FKBP5, BCL6, MLXIPL, FBXO5, GREM2, SLC18A2, PNN, CD82, SMUG1, KARS1, KCNJ11, SIX2, WDR35, SNCAIP,
RAB25, CASP7, SPAG16, POC1B, FYCO1, RGN, ENG, SLC1A1, NRTN, DAAM2, PLAG1, MAD1L1, OCM2, RAB5A, GSTM3, ARHGAP29, RHPN2, ARAP2, MAP3K13, CCDC39, MLLT1, AIFM1, TNFRSF8, TOB1, EDN2,
CSNK2B, CASP14, SCLT1, MGMT, SEPTIN7P2, POC1A, ABCB4, PTPRA, NTRK3, LGALS7B, CMIP, LZTS2, SPG7, ODAD3, DPYS, CANX, TERF1, IRX4, S100A7, PRLR, LCA5, HLA-G, TPR, MGP, PCLO,
DHCR24, LMOD1, FOXP2, ADAM12, EGR2, ASAP3, PIP4K2A, MCRIP2, OTX2, KRT76, CCNE2, PKD2L1, PPP1R12B, RASSF3, AVIL, MTUS2, MAP1LC3B, KCNMA1, SOX17, SYNCRIP, HCN4, FGFR3, CCT8, SRY, TBCCD1,
SLC9A1, MAP4K4, DGAT2L6, PTBP3, S1PR5, ARL8B, IL13, DDAH2, HAND1, ATMIN, MAP7D3, HADH, APBB1, MON1A, SMTNL1, BACE1, EXOC2, SP1, BYSL, RTN1, CDKN1C, CACYBP, DPYSL5, KLK4, RARS1,
MTMR2, KRTAP6-1, NLGN2, NUBP1, FADD, KAT2B, ARHGEF11, MGAT5, PSEN2, HAS3, ITCH, XRCC3, AMOTL2, SH3RF1, CRB1, DTNB, SRI, PIK3CG, PIK3CB, RGMA, RPGRIP1, AMPD3, FARP1, CEND1, ARL5B,
OBSL1, H3-5, SH3KBP1, EIF6, MRTFB, HDAC1, CC2D2A, SRSF2, ADAP1, SLC6A2, SYN3, CHN1, TNNI2, PODXL, SLC4A3, POC5, PGRMC1, TBX6, DCTN3, ADAM22, C3AR1, TEKT4, GRK2, CD22, DDAH1,
TRNAU1AP, RBM10, ATIC, NDRG4, CYB5R3, ATP2B2, FAT1, ALDH1L1, KCNA2, GOLGA2, RAI14, BMPR2, PBXIP1, GPER1, MAST3, CSE1L, PPM1F, EFNB3, WNT6, PTGDR, CDC14B, ASIC3, LCE3A, PIDD1, LRP5,
CENPL, LIN7A, HAX1, CENPU, CKMT2, ATP5F1B, CDK19, CCT2, SULT2B1, MYOM3, HES6, ALOX5, FZD9, EBAG9, MTDH, CCL20, SOD1, HOOK2, DIO2, EFNA4, PKP4, BCAR3, ABLIM1, LGALS7, AGO2,
YWHAZ, DDX19B, HSPA2, IFT81, TXNDC17, SMC3, RGS14, ABCC1, WNT7A, FZD2, KCNJ12, GLS2, CTLA4, FIP1L1, MYO7B, AGTPBP1, ELAVL2, THRA, RHD, TPPP3, SRCIN1, RTN2, CREB3L1, SASS6, BPGM,
HNRNPU, CTF1, TPD52, IL3, STRBP, SAV1, FURIN, KRT84, WRNIP1, BEST1, CTSC, TRIM55, SZRD1, GLS, GATA3, RIPK1, CNBP, MST1, DYNC2I2, GAS7, DNMT3B, ITGA1, CCL5, PPARA, GOLGA4,
SRGAP3, PBK, CYP1A2, ATOH1, GYPA, PPP1R9A, NUAK2, NEURL4, KLF5, REST, SGCE, CHRDL1, MAP4K1, ACVRL1, S1PR3, SPRED1, CCR4, SPTBN5, OTOF, LEFTY1, LIF, TTLL9, LEFTY2, TUBA3C, TUBA3D,
CABP4, PSORS1C2, PDZD11, PAM, ARHGAP44, ZNF224, ERC2, RIMS2, POU3F4, POLR2I, HBE1, CPLX3, EFHC2, SESTD1, GNG13, CYLC1, SSH3, TRPM1, CPAMD8, IAPP, MMP20, PLEKHG3, CYLC2, WBP2NL, ARL14,
CNOT8, GPR179, CBLL2, ZNF251, COPG1, NEU2, HTRA3, CPLX4, PYM1, ZNF333, MPP2, DDC, FCHSD1, OPN4, PROZ, RHBG, PNPLA6, NTRK1, KCNQ4, BOLL, APOC2, PLEKHH2, TEX14, IPCEF1, PRKAG1,
ARG2, HCN3, PHF6, KNCN, PKDCC, GUCA1B, RGS11, IQSEC3, FBLIM1, GCDH, GOPC, WBP2, HCN1, BCAM, RD3, H2BC26, H2BC18, H2BC5, H2BC9, RAB2B, H2BC7, H2BC4, UNC13B, H2BC1, REG1B,
ALDH5A1, TRMT1, C6orf15, SORBS3, NPTXR, GEN1, GNAO1, FANCA, RETREG1, COL26A1, PTPN18, ICAM4, CHURC1, SPNS1, PYHIN1, GAS2L1, KPNA6, GLDN, SH3BP5, LANCL1, ANO5, LIN7C, LDHD, CDC42EP2, FRMD3,
PCDH19, LIN52, TRIM9, ANKRD26, EXOC1, SCN1A, MKRN1, PSMD8, SIVA1, GIMAP2, THAP3, SUPT16H, ARX, LANCL2, USP4, ARVCF, EPB41L4A, CDC42EP3, CDK5R1, LHX1, SOCS4, XK, ASPA, CNTN5, NSMCE2,
FCHSD2, MCF2L, SLC8A3, CDC42EP4, MUCL1, OTX1, EIF2S1, RPS6KB2, PMP2, RAB2A, HBB, DNAJB13, PDXP, KCNK4, KCNQ5, ANAPC4, SOCS7, KCNK10, MLLT6, VPS11, CRLF1, MEGF6, SLC26A8, DKK2, HPCAL1,
DDX4, NTRK2, ATP8A1, MLLT3, SIM1, CPSF4, GLE1, CHL1, CHMP4B, IQSEC1, VEZF1, KCNK2, AHI1, KLHL13, EPB41L4B, CHMP4A, KIF24, LRPPRC, LEO1, NUDCD3, DNAAF1, KLHL9, MAGEE1, KIF13A, RPS19BP1,
GABRD, ADAMTS1, KLHL22, CCDC40, SNAPIN, MID1, DYNLT2, EML3, CEP89, PHOX2A, E2F3, SACK1D, XRCC2, ARPC4, PPP4R1, ITM2B, LRSAM1, CABP2, CENPW, DEGS1, NME7, DNAAF2, ERG, ODAD1, SLC25A12,
UXT, IFT74, WDR19, DLX2, CARD6, RP2, TBCK, RIC8A, IMMP1L, AVPR2, LRRC4, ARHGEF4, RSPH9, FAM161B, PPARGC1B, FAM110C, DRC2, CDC23, CYCS, PDP2, PKP3, LMX1A, FEZF1, YEATS4, PTPRU,
SUMO3, DCAF8, EML2, TRIM60, ABAT, BORA, AFF1, NSL1, KIF4B, HMX2, RFX3, CCDC62, ABHD17A, TRGJP2, ABHD17AP1, CORO7, DNAAF10, RANBP9, ADCY9, SLC25A26, GSK3A, EML5, SUMO2, SRGAP2, SNRNP40,
ATP2A1, ERCC2, CENPQ, ENTPD5, RABGAP1, CEP76, PPP1R12C, SPAG1, ODAD2, AUNIP, KLHDC8B, MAGEA4, AMOTL1, SMN2, TNP2, KIF25, CCDC59, CCDC8, FEZF2, CAPN15, PARVG, NET1, KRT37, CEP83, EHBP1,
GRM7, RASGRF1, CEP295, ELP3, NUP107, NYX, SSH2, TNK2, CSF2RA, SHROOM1, UBA2, DEPDC1, KIN, INSC, NTNG2, ZFY, SRR, SYNJ1, HES1, PRKDC, HSPA12A, WIF1, RAB21, GRM6, CAPN7,
CCNF, ARHGEF5, BMP3, ARHGAP9, RARRES1, DPPA2, IFT57, KRT40, KRTAP9-2, EPB41L5, MITD1, DENND1C, PIN4, CDH16, SEM1, PLAA, SIK1, OPLAH, SPO11, CD177, CAPZA3, ZFYVE26, CDH22, AGBL4, EPC2,
ACIN1, ABLIM2, TUFT1, KNTC1, DRC7, KRTAP1-4, KRT6C, TMCC2, PDIA6, BFSP1, GIN1, NPY1R, ZNF207, TTLL8, LNX1, RCC2, CDC34, TTLL4, KATNAL1, USP44, RAD51C, NECAB1, SPATC1, SPEM1, MAD2L2,
ANKRD6, FGD4, H1-8, EVI5, CAPN6, DNAAF5, HAGH, CCDC78, EFHD1, CDC7, CENPN, SNW1, SBF2, HMGCL, OSBPL10, LMOD2, KIAA0586, ABCA4, GRM4, TEKT1, KRTAP24-1, CEP72, DYNLRB2, SNX15, SLC16A12,
XYLT1, SIX6, YPEL5, TROAP, WDR44, AFAP1, MS4A3, DYNLRB1, STAT4, BICDL1, PACSIN2, MASTL, MYADM, STK33, TCAP, NPHP3, CEP41, CELA1, CDC6, PDE4D, ORC6, NRBP2, NDUFA12, IGHV3-21, SMC4,
PPP2R2C, CDO1, KLF17, HES3, TPP2, AIPL1, MIRLET7D, MISP, CSPG4, MAP6D1, LIAS, PAG1, ARFGAP3, NSUN2, CNTFR, CDC42BPA, SLC17A8, YIF1B, RTTN, OPN1SW, SCYL1, KIRREL2, C1QB, VTA1, ARL8A,
KRT38, NMNAT1, NAT10, GDAP1, SNX4, PTBP1, TRIM16, CDK14, LPAR6, USP33, PAK5, NELFB, FANCB, RARB, IK, ARHGEF3, MYO16, KRT36, EPS8L2, STARD9, MT2A, LCMT1, PADI4, IFT25, PAH,
USP8, CUL7, CHI3L1, TRIM36, UVRAG, SLA2, KLF8, GUCA1A, ALX4, VPREB1, NAPSA, SPARCL1, TRIP12, BOD1, CSRP1, TLE6, RUVBL1, ACTBL2, PAX1, PADI1, LPXN, OSTC, TRPC5, EN1, LST1,
MEIG1, KRTAP1-1, AHCTF1, XRCC6, FANCC, CREB3L2, ITGAD, EPOR, PARD6B, SIX3, S1PR4, AMPD2, DGKA, USP19, SLC17A5, CDC37L1, GABBR1, CLDN14, VPS29, CA12, MCRS1, KYNU, SPATA13, NUP62, SALL3,
MIR130B, KIF20B, MTMR1, TRIP13, FKBPL, TMEM53, TRPM8, GNS, SMN1, MAN2A1, SLC25A22, CNMD, PPM1G, OAF, ERCC1, SLC4A1AP, GSPT1, SECTM1, RSPH6A, PDE6B, CLMN, DSN1, MGAT4C, NEK3, ZFC3H1,
ARHGEF19, TFPI2, CLEC9A, NR2E3, PPID, MNS1, DNMBP, PRKAR1B, ARAP3, MAEL, NISCH, PNOC, IFT27, SLC10A1, HOOK3, PTPRQ, TRIM50, POF1B, PASK, PDK4, TTC9, RHOA, HOXA2, PAICS, STOML3,
NSMCE3, MOB1B, COX7B, ZFYVE1, PNPO, PRM1, NAT14, DBF4, KRT23, PHLDB2, KLHL18, ZNF385A, PTPRN, NUP98, CTTNBP2, CAPN10, BTG4, TSG101, FHOD3, PARM1, PRICKLE1, CD14, TENM2, FOXQ1, CD247,
GDF3, CUL9, HS3ST1, OGN, MAGEH1, HSD11B2, H1-0, PIWIL1, EEIG1, XPC, SMG9, HSP90AB2P, SETX, STK39, MORN4, CADM3, NT5C1A, MAML2, POLR3B, DCTN5, MPIG6B, TSSK2, NIPBL, KLHL42, TTLL11,
RABGAP1L, SHCBP1L, CCSER2, CORO2A, STK10, GAK, CHMP5, SIAH1, LONP1, MIR197, SNN, PTGS1, IFT140, USP47, MYO1G, RUNDC3A, PPFIBP1, VAMP4, TEF, PITX3, ZAR1, NUB1, ABR, NEK11, CT55,
PLEKHG4, VPS4B, CAVIN1, RARG, PTPRS, OSBP2, AKR1A1, TMEM245, WAPL, ARHGAP22, PLCE1, SLC4A10, TDRD7, LAMC2, MAP10, CDK20, STAU2, PAGE4, ADORA1, RFX1, PFDN6, LAMTOR5, ARR3, CD200, IFT80,
OR2A4, TSPAN2, SPRY2, GRWD1, FXYD1, CADM4, ETV5, DOCK10, NMUR2, NFIC, CEP170B, PABPC4L, KLHL5, TSKS, EHBP1L1, KIF21B, FOXD3
